# Bilateral wrist flexion contracture

Organism: Homo sapiens
Source: Human Phenotype Ontology gene annotations

A chronic loss of wrist joint motion on the right and left sides.

Genes with this phenotype in their diseases (3):
- ASXL1 (ASXL transcriptional regulator 1): Bohring-Opitz syndrome (ORPHA:97297, occasional)
- ERLIN2 (ER lipid raft associated 2): Autosomal spastic paraplegia type 18 (ORPHA:209951, very frequent)
- PAX3 (paired box 3): Waardenburg syndrome type 3 (OMIM:148820, 2/2)

Identifier: HP:0012453
Parent terms: is a Wrist flexion contracture
